Organism: Drosophila melanogaster
Source: FlyEnrichr library GO Biological Process GeneRIF Predicted zscore
Set type: genes predicted for the term from their co-expression with genes already linked to it

Genes (27):
- alpha-PheRS (Phenylalanyl-tRNA synthetase, alpha-subunit)
- Arp1 (Actin-related protein 1)
- Atg7 (Autophagy-related 7)
- awd (abnormal wing discs)
- beta-PheRS (Phenylalanyl-tRNA synthetase, beta-subunit)
- Brf (Brf RNA polymerase III subunit)
- cathD (cathepsin D)
- Cdk4 (Cyclin-dependent kinase 4)
- Dredd (Death related ced-3/Nedd2-like caspase)
- eIF2gamma (eukaryotic translation initiation factor 2 subunit gamma)
- Fdh (Formaldehyde dehydrogenase)
- GlyRS (Glycyl-tRNA synthetase)
- GNBP3 (Gram-negative bacteria binding protein 3)
- Hrb87F (Heterogeneous nuclear ribonucleoprotein at 87F)
- loj (logjam)
- mth (methuselah)
- Mtpalpha (Mitochondrial trifunctional protein alpha subunit)
- Ns1 (Nucleostemin 1)
- Nurf-38 (Nucleosome remodeling factor - 38kD)
- Pfas (Phosphoribosylformylglycinamidine synthase)
- pll (pelle)
- rumi (rumi)
- rump (rumpelstiltskin)
- sds22 (sds22)
- Sec61alpha (Sec61 alpha subunit)
- Tudor-SN (Tudor staphylococcal nuclease)
- Uba2 (Ubiquitin-like activating enzyme 2)

Gene list: glycine catabolic process (GO:0006546)
